# argininosuccinate synthase activity

Organism: Mus musculus
Source: Gene Ontology annotations
Aspect: molecular function
Evidence codes: IBA biological aspect of ancestor; IEA electronic annotation; ISO sequence orthology; ISS sequence or structural similarity

Catalysis of the reaction: ATP + L-citrulline + L-aspartate = AMP + diphosphate + (N(omega)-L-arginino)succinate.

Genes annotated directly (1):
- Ass1 (argininosuccinate synthetase 1): enables, IEA; ISS; IBA; ISO

Identifier: GO:0004055
Parent terms: is a ligase activity, forming carbon-nitrogen bonds
